Organism: Homo sapiens
Source: Enrichr library Rummagene signatures
Set type: gene sets mined from supplementary tables of open-access papers
Resource: https://rummagene.com/

Labelled down (68):
AARS1 AK2 ANP32B BIRC5 CCDC86 CCNA2 CCNB1 CDC45 CDCA3 CDCA7 CDKN2C CENPA CISD1 CKAP4 COA7 COQ2 DDX21 DEPDC1 DMAC1 DPH2 E2F8 EREG FAM3B FBL FIGNL1
FOXRED2 GRWD1 H2BC13 HSPE1 IMP4 MCM3 MRM1 NAT10 NCAPH NOLC1 NRM NUCLEOLIN PAK1IP1 PFAS POLD2 POLR1F POLR3K PPIF PPRC1 PSAT1 PTTG1 PTTG2 PTTG3P QTRT1 RACGAP1
RFC3 RFC5 RNASEH2A RRP9 SCD SLC16A9 SLC19A1 SLC1A4 TFAP4 TNC TRMT1 TSR1 TTPA UTP14A UTP14C VIL1 XPOT ZNF239

Gene list: PMC3564262-msb201274-s2.xls-Fig 1 Confirmed Micro-Array-Down
Study: PMC3564262
